Organism: Homo sapiens
Source: Harmonizome dataset Pathway Commons Protein-Protein Interactions
Set type: interacting protein
Association: protein-protein associations from low-throughput or high-throughput protein-protein interaction data
Measurement: association by data aggregation

Genes (656):
SLC25A11, TFRC, AP3M1, C1QBP, ATP5MK, MLF2, ENTPD1, PLK1, SOS1, ATP5PB, SMAD3, PSMD13, AHCYL1, FXR1, EMD, TUBB2A, RPL5, XRCC5, HMBS, XPOT, SLC25A12, ARR3, FLNA, GIGYF1, MAD2L1,
MYH1, YWHAQ, ASPRV1, RAB1A, ERLIN2, MRPS35, SSR1, CALM1, CCDC47, GPATCH8, TMEM33, CEPT1, HSP90AA1, ATAD3A, CDIPT, RPL35, NGFR, MSH6, NUP50, EEF2, AIFM1, CKAP4, ITGB1, KPNA3, NUP93,
BLM, PARD3, UCHL1, UBE2Z, YWHAH, RPS27, PRMT5, NEDD8, NAF1, ITGB2, PPP2R1A, SNRPD1, RPL29, SAP18, GTF3C5, HADHB, PCBP1, RAB6A, ASPH, TRAF6, UQCRC2, CHCHD3, FKBP8, SLX4IP, FAM186B,
RPLP1, ARCN1, KHDRBS1, ELOC, SPAG8, ERCC1, KDM1A, ACOT8, POLDIP2, ADAP2, TOP3A, APP, WDR18, H2BC17, TNPO3, BRCA1, CSNK2A1, MYH9, RBM10, RIOX1, ATP1A1, NRDC, CAND1, IGHA1, NOP10,
ST13, VAT1, ROCK1, RAN, CLEC7A, RPLP2, NT5C2, DHRS7B, HNRNPDL, CCT5, PSMD5, CSE1L, POTEKP, NR3C1, ACTA1, MPHOSPH8, TGFBR1, L1CAM, NDUFS3, MAPK6, NAP1L1, STUB1, MCM5, SDC3, RPL4,
DHCR7, RPS27L, F7, LRPPRC, PIP4K2A, TUBB, AP3D1, H2AC6, TUBA4A, TNPO2, SLX4, MPRIP, LMNB1, BCAP31, YES1, POLR1C, TWNK, EIF4A1, NCOA6, SLC37A4, PNKD, RMND5A, EEF1B2, TUBB6, CPNE3,
RPS4X, PPM1B, LRP4, SUPT16H, PRKDC, ATP5MG, HSPA6, DNM1, UBA52, LIMA1, TIMM10, COX4I1, USP7, SQSTM1, DSC1, BMS1, PNN, LTB4R2, SSR3, CPA1, RUVBL1, BAG2, CSNK2B, HSPA8, COX6C,
EPRS1, NDUFAF3, TNS2, PALS1, TSR1, LMAN2, PCNA, RBBP4, DIMT1, CD4, UBB, MYBBP1A, HACD3, PIP4K2B, RPL18, PPP2R5C, POLR1G, WDR77, IMPDH2, POLR2H, LRP1B, TCOF1, CALML3, RAB1B, FASN,
PMS1, EPB41L3, UFL1, RPL13, LRP1, APC, SERPINA1, YWHAE, MAIP1, TUBA3C, TMEM109, SCYL2, YWHAG, SNRPF, RANGAP1, DNAJB6, SERPINB4, HDAC6, RPS14, DHX15, PTRH2, MLLT3, NOTCH1, THRB, KPNA4,
ARRB1, RAB11A, AURKB, CWC27, SNRPB, SEC61A1, SCML1, LLGL1, IRS4, NDUFA5, TMPO, HP, PRKACA, EPHX1, POLR1A, LETM1, DDX4, GRK5, SMC4, PPP1CC, NCAPD3, SUMO1, STAT2, MYL12B, ADAP1,
LYPLAL1, RPL26, DNAJA1, DNAJC11, ATP5PO, TIMM44, AXL, DKC1, CDSN, RPL6, PRKCD, CLPB, DISC1, DGKZ, MYH11, DDX5, SARS2, DGKE, H2AC21, MET, ABHD12, CANX, OBSL1, ELOB, POLR2A,
BAX, PFKFB3, MYO1C, C1orf35, TMX1, SLC25A1, MAP1B, SLC25A13, SLC3A2, ZRANB2, COXFA4, SACM1L, DGKG, PPP6C, CHCHD6, RPS6, IGF2BP2, SCOC, ECPAS, KPNA1, HRAS, CA2, TTC1, UBR5, HSPA5,
RPS28, STAT3, SPTLC1, DDX17, PHB1, C3, MRPS34, TECR, HADHA, ATAD3B, NDUFS7, ATP5F1D, CCT7, RAD50, IGHM, VDAC2, NUP205, FABP5, LMAN1, ERCC4, SLC25A4, MRPS31, SNRPD3, POLR2B, MCM2,
ZYX, ALB, RPL22, CBS, HNF4G, USP42, TUBB4A, ENY2, WNK1, TMED10, LYAR, DPM1, NUMA1, PSMC3, RAB11FIP5, RNPS1, ATG7, NOLC1, SDHA, RPL36, NOP56, ESYT2, HSP90AB1, RPSA, TUBA1C,
DAD1, EEF1A1, DCTN2, NDUFAF4, PPP2R3A, CSNK2A2, EIF4B, IPO7, FECH, IGKV1-5, KRTCAP2, YWHAZ, BCLAF1, MRPS21, BZW1, PGAM5, AR, RPS12, PLA2G12A, EPB41L1, CNGA3, CALD1, AUP1, VAPA, GID8,
MLLT11, AP3S1, M6PR, ATP5F1A, NUCLEOLIN, TF, RPS13, KPNB1, ACIN1, COPG1, SLC16A1, SRRM2, TXN, DPY30, AFG3L2, RUVBL2, TIMM50, DDX1, AP3B1, DRD1, CHD6, XPO1, UBE2O, DNAJA2, ALYREF,
PRP4K, RPL17, NUP153, THRA, CHP1, SYNGR1, PPP2R1B, EIF2S1, PSMD2, HSPB1, HNRNPK, DCAF1, OPRM1, MMS19, NASP, VAMP3, CALML5, CLPX, RFT1, ATXN2L, ACTB, ATXN10, TAF2, FLG, S100A8,
CLNS1A, CCT2, EIF2B2, NPM1, DNAJA4, ZMPSTE24, HNRNPA3, GNB3, BSG, CYB5B, TEX10, COX17, RPL23A, PARP1, RPL23, DCTN1, HIPK2, SRRM1, SKP1, NIPSNAP1, XPO5, GCN1, ARRB2, H1-2, ITGAL,
THRAP3, RAB21, SMAD2, MSH2, SYNJ2BP, SRSF1, ATP5MF, RAD23A, RPL12, MKLN1, SCO2, ATP5PF, SRSF2, SCAMP3, NTRK2, DHRS2, HSPA9, RPS3A, GEMIN5, TM9SF2, CALB1, DYRK1B, ATR, KPNA2, TMEM205,
CLPP, EFTUD2, VIM, SFXN1, ESR1, SLC25A10, PIP4K2C, CLTA, NCOR2, VDAC1, PGRMC1, NDUFA13, PPARG, PLRG1, ALG1, TOMM22, MRPS14, PHB2, IMMT, FAM162A, PSMD6, PGRMC2, STK38, EPB41L2, CLTC,
CADM1, DHRS7, SLC25A18, RAB14, TUBB4B, AHCYL2, ATP5F1C, IARS1, RPL8, MARS1, RPL7, COPS5, YBX1, SRSF3, HM13, PCYOX1, ZC3H18, UBE2I, DDB1, MAGED1, NOMO3, CYB5R3, RPN2, DNAJC7, SLC25A3,
KIF26A, LRRC47, RBFA, SEC61B, KRT4, TRIM28, SSR4, SMAD9, KANK1, PHGDH, MRPS26, AMOT, ATP5F1B, CSN2, PCBP2, H3-3A, TP53, RPL3, SDF4, SMARCAL1, RPL19, SF3B2, RPL27, TMED2, EIF2B4,
SMC1A, MAEA, PKM, ATP5PD, ARL8A, HNRNPM, UBE2C, H3-4, SPP1, FANCI, VANGL1, EEF1A2, TIMM23, SEC22B, HSPA12A, TGM3, RANBP1, RPL15, MTA2, TOP2A, TOMM70, RAB5C, RGS3, PPP2CB, HNRNPD,
PTCH2, ACTBL2, FANCD2, RPS17, OSBPL8, ARMC8, NEURL4, SMC3, GSN, RPN1, PABPC1, DYNC1H1, ZNG1F, SLC1A5, TPM4, CCDC124, APLP1, SPTAN1, BACE1, CPT2, SERBP1, YWHAB, RCN2, ATP1B3, LAMP1,
TARS2, FMR1, HSD17B12, GTF3C3, MPDZ, MCM6, RAD21, SLC25A6, TAGLN2, IGLC1, YTHDC2, P4HB, RPS15, RANBP2, WDR26, COX5A, PRKCG, UQCRC1, USP11, ANXA2, NDUFA8, HSPBP1, SERPINB5, PPM1A, PSMC1,
PRKCI, STOML2, HERC2, H4C6, PPP1CA, STIP1, SLC25A5, CWC22, MRPS22, PPARD, RPL21, SETD1A, S100A7, CCDC85C, EEF1G, SAG, SV2A, POLR1E, TUBB3, UBC, RAB7A, AIRE, CDK11B, RAB10, DYNLL1,
ATP2A2, SRPRB, IRAK1, SOX2, KEAP1, TP73

Gene set: RANBP9
RAN binding protein 9. This gene encodes a protein that binds RAN, a small GTP binding protein belonging to the RAS superfamily that is essential for the translocation of RNA and proteins through the nuclear pore complex. The protein encoded by this gene has also been shown to interact with several other proteins, including met proto-oncogene, homeodomain interacting protein kinase 2, androgen receptor, and cyclin-dependent kinase 11. [provided by RefSeq, Jul 2008] (NCBI Entrez Gene Database, 10048)
Link: http://www.ncbi.nlm.nih.gov/gene/10048
